Organism: Homo sapiens
Source: KEA3, PhosD.All library
Content: substrates predicted by PhosD

Predicted substrates (64):
- ABL1 (ABL proto-oncogene 1, non-receptor tyrosine kinase)
- AKT1 (AKT serine/threonine kinase 1)
- AKT3 (AKT serine/threonine kinase 3)
- ATF2 (activating transcription factor 2)
- CAMK2B (calcium/calmodulin dependent protein kinase II beta)
- CDC5L (cell division cycle 5 like)
- CENPB (centromere protein B)
- CHUK (component of inhibitor of nuclear factor kappa B kinase complex)
- CSNK2A1 (casein kinase 2 alpha 1)
- EGFR (epidermal growth factor receptor)
- EIF3A (eukaryotic translation initiation factor 3 subunit A)
- ETS1 (ETS proto-oncogene 1, transcription factor)
- ETS2 (ETS proto-oncogene 2, transcription factor)
- FYN (FYN proto-oncogene, Src family tyrosine kinase)
- GRK2 (G protein-coupled receptor kinase 2)
- GSK3A (glycogen synthase kinase 3 alpha)
- GSK3B (glycogen synthase kinase 3 beta)
- H1-1 (H1.1 linker histone, cluster member)
- H1-5 (H1.5 linker histone, cluster member)
- IGF1R (insulin like growth factor 1 receptor)
- IKBKB (inhibitor of nuclear factor kappa B kinase subunit beta)
- INSR (insulin receptor)
- IRAK1 (interleukin 1 receptor associated kinase 1)
- IRAK3 (interleukin 1 receptor associated kinase 3)
- KIDINS220 (kinase D interacting substrate 220)
- KLF4 (KLF transcription factor 4)
- KLF5 (KLF transcription factor 5)
- LCK (LCK proto-oncogene, Src family tyrosine kinase)
- LYN (LYN proto-oncogene, Src family tyrosine kinase)
- MAPK1 (mitogen-activated protein kinase 1)
- MAPK3 (mitogen-activated protein kinase 3)
- MAPK7 (mitogen-activated protein kinase 7)
- MEIS1 (Meis homeobox 1)
- MTOR (mechanistic target of rapamycin kinase)
- NCOR1 (nuclear receptor corepressor 1)
- PAX5 (paired box 5)
- PDPK1 (3-phosphoinositide dependent protein kinase 1)
- PIK3CA (phosphatidylinositol-4,5-bisphosphate 3-kinase catalytic subunit alpha)
- PIK3CB (phosphatidylinositol-4,5-bisphosphate 3-kinase catalytic subunit beta)
- PLCB1 (phospholipase C beta 1)
- PLCG1 (phospholipase C gamma 1)
- POU1F1 (POU class 1 homeobox 1)
- PRKCB (protein kinase C beta)
- PRKCD (protein kinase C delta)
- PRKCQ (protein kinase C theta)
- PRKCZ (protein kinase C zeta)
- PRKDC (protein kinase, DNA-activated, catalytic subunit)
- PSMD11 (proteasome 26S subunit, non-ATPase 11)
- PTK2B (protein tyrosine kinase 2 beta)
- RAF1 (Raf-1 proto-oncogene, serine/threonine kinase)
- RASGRP3 (RAS guanyl releasing protein 3)
- RPS6KC1 (ribosomal protein S6 kinase C1)
- SP1 (Sp1 transcription factor)
- SPI1 (Spi-1 proto-oncogene)
- SRC (SRC proto-oncogene, non-receptor tyrosine kinase)
- TERF1 (telomeric repeat binding factor 1)
- TNK2 (tyrosine kinase non receptor 2)
- TOLLIP (toll interacting protein)
- ZFR (zinc finger RNA binding protein)
- ZHX1 (zinc fingers and homeoboxes 1)
- ZHX2 (zinc fingers and homeoboxes 2)
- ZHX3 (zinc fingers and homeoboxes 3)
- ZMAT2 (zinc finger matrin-type 2)
- ZNF33B (zinc finger protein 33B)

Kinase: NTRK3 (neurotrophic receptor tyrosine kinase 3)
